leukopenia
Homo sapiens, Harmonizome dataset HPO Gene-Disease Associations

decrease in no. of leukocytes (Experimental Factor Ontology, EFO_0004233)

Link: http://compbio.charite.de/hpoweb/showterm?id=HP:0001882
Set type: phenotype
Association: gene-phenotype associations by mapping disease genes to disease phenotypes
Measurement: association by data aggregation

Genes (75):
ADA, ADA2, AK2, ARHGAP31, ATM, BRCA2, BRIP1, CCBE1, CD19, CD3D, CD3E, CD81, CHD7, CORO1A, CR2, DKC1, DNMT3B, DOCK6, EOGT, ERCC4, ERCC6L2, FANCA, FANCB, FANCC, FANCD2,
FANCE, FANCF, FANCG, FANCI, FANCL, FANCM, FAT4, G6PC3, GBA1, ICOS, IVD, LRBA, LYST, MMUT, MS4A1, NFKB2, NHEJ1, NOTCH1, PALB2, PGM3, PNP, PRF1, PRKCD, RAD51C, RBPJ,
RMRP, RPL35A, SARS2, SCARB2, SEMA3E, SLC46A1, SLC7A7, SLX4, SMARCAL1, STING1, STK4, TBXAS1, TCN2, TERC, TGFB1, TINF2, TNFRSF13B, TNFRSF13C, TNFSF12, TREX1, UNC119, VPS13B, VPS45, WAS, ZBTB24
